neurodevelopmental disorder with congenital cardiac defects and variable renal and ocular abnormalities
Danio rerio, Alliance of Genome Resources disease annotations

A autosomal dominant intellectual developmental disorder characterized by global developmental delay with hypotonia, mildly delayed walking and speech acquisition, impaired intellectual development ranging from learning difficulties to severe cognitive impairment, behavioral abnormalities or autistic features, and congenital heart defects that has material basis in heterozygous mutation in the KDM2B gene on chromosome 12q24.

Identifier: DOID:0070694
Synonyms: NEDCRO
Parent terms: is a autosomal dominant intellectual developmental disorder
Evidence codes: IEA electronic annotation

Associated genes (2):
- kdm2ba (lysine demethylase 2B a): implicated via orthology, IEA based on KDM2B (Hsa)
- kdm2bb (lysine demethylase 2B b): implicated via orthology, IEA based on KDM2B (Hsa)
